Organism: Homo sapiens
Source: Probes & Drugs

Targets (4):
- KCNH2 (potassium voltage-gated channel subfamily H member 2): biochemical pActivity 5.88
- PTPN11 (protein tyrosine phosphatase non-receptor type 11): biochemical pActivity 7.15; cellular pActivity 7.14
- MAPK1 (mitogen-activated protein kinase 1): cellular pActivity 6.59
- MAPK3 (mitogen-activated protein kinase 3): cellular pActivity 6.59

Compound: SHP099
